microRNA set: regulation of tRNA methylation (GO:0110002)
Species: Mus musculus
Database: miEAA, GO Annotations indirect mature

microRNAs (11):
mmu-let-7b-5p, mmu-miR-101a-3p, mmu-miR-149-5p, mmu-miR-150-5p, mmu-miR-155-5p, mmu-miR-182-5p, mmu-miR-199a-3p, mmu-miR-214-3p, mmu-miR-29b-1-5p, mmu-miR-342-5p, mmu-miR-709
